# BIOCARTA_ACETAMINOPHEN_PATHWAY

Organism: Homo sapiens
Source: MSigDB C2, Enrichment Map gene sets

Genes (5):
- CYP2E1 (cytochrome P450 family 2 subfamily E member 1)
- PTGS1 (prostaglandin-endoperoxide synthase 1)
- PTGS2 (prostaglandin-endoperoxide synthase 2)
- CYP1A2 (cytochrome P450 family 1 subfamily A member 2)
- NR1I3 (nuclear receptor subfamily 1 group I member 3)
